Relations of Homo sapiens UNG in MSigDB transcription factor motif sets, through Pathway Commons

UNG has its expression controlled by CEBPA; E2F1; E2F4; EBF2; FOXA1; FOXO4; ONECUT1; PAX4; RB1; TFDP1; TFDP2.